Organism: Mus musculus
Source: miEAA, GO Annotations indirect mature

microRNAs (8):
mmu-miR-181a-5p mmu-miR-181b-5p mmu-miR-181c-5p mmu-miR-181d-5p mmu-miR-30e-5p mmu-miR-329-3p mmu-miR-362-3p mmu-miR-466q

microRNA set: diacylglycerol catabolic process (GO:0046340)
